GO term: corpus callosum morphogenesis
Species: Canis lupus familiaris
Database: Gene Ontology annotations
Description: The process in which the anatomical structures of the corpus callosum are generated and organized. The corpus callosum is a thick bundle of nerve fibers comprising a commissural plate connecting the two cerebral hemispheres. It consists of contralateral axon projections that provides communications between the right and left cerebral hemispheres.
Identifier: GO:0021540
Parent terms: is a central nervous system projection neuron axonogenesis; part of corpus callosum development
Aspect: biological process
Evidence codes: IEA electronic annotation

Genes annotated directly (2):
- C12orf57: involved in, IEA
- SZT2 (SZT2 subunit of KICSTOR complex): involved in, IEA
